Organism: Saccharomyces cerevisiae S288C
Source: Saccharomyces Genome Database phenotype annotations

Genes whose perturbation gives this phenotype (1):
- TPO1 (polyamine transporter TPO1): overexpression, classical genetics PMID:17362938

Phenotype: resistance to chemicals: normal (acetylsalicylic acid)
Parent terms: is a resistance to chemicals: normal
